Stickler syndrome, type 5
Homo sapiens, GenCC gene-disease validity submissions

Identifier: MONDO:0013666

Genes (1):
- COL9A2 (collagen type IX alpha 2 chain): strong (autosomal recessive, Ambry Genetics); strong (autosomal recessive, Genomics England PanelApp) PMID:21671392; strong (autosomal recessive, Labcorp Genetics (formerly Invitae)) PMID:20686772 PMID:21671392; definitive (autosomal recessive, G2P) PMID:21671392 PMID:31090205
